Malignant melanoma childhood
Homo sapiens, Enrichr library Rare Diseases GeneRIF Gene Lists

Set type: genes associated with a disease
Resource: https://www.ncbi.nlm.nih.gov/gene/about-generif

Genes (47):
AP3B1, ASIP, ATRN, BAALC, BRAF, BRCA1, BRCA2, CDKN1A, CDKN1C, CDKN2A, DICER1, EDNRB, FH, GPR143, GSTM1, GSTT1, HPS1, KIT, MC1R, MCAM, MDM2, MGRN1, MITF, MLANA, MLH1,
MSH2, MSH6, MYO5A, MYO7A, NBN, NRAS, OCA2, PAX3, PMEL, PRAME, PROM1, PTEN, SLC45A2, SOX10, STAG2, TMC8, TP53, TYR, TYRP1, VDR, VPS13B, XPC
